# PMC5564444 F1

Organism: Homo sapiens
Source: Enrichr library PFOCR Pathways 2023
Set type: genes read from a pathway figure of a published paper
Resource: https://pfocr.wikipathways.org/

Genes (9):
- PNKP (polynucleotide kinase 3'-phosphatase)
- PCNA (proliferating cell nuclear antigen)
- APTX (aprataxin)
- TDP1 (tyrosyl-DNA phosphodiesterase 1)
- LIG3 (DNA ligase 3)
- XRCC1 (X-ray repair cross complementing 1)
- PARP1 (poly(ADP-ribose) polymerase 1)
- FEN1 (flap structure-specific endonuclease 1)
- LIG1 (DNA ligase 1)

Study: PMC5564444
